GOBP_CELLULAR_RESPONSE_TO_FATTY_ACID
Mus musculus, MSigDB 2026.2.Mm, GO biological process

cellular response to fatty acid

Exact source: GO:0071398

Members (41):
- Adipor2 (adiponectin receptor 2)
- Ass1 (argininosuccinate synthetase 1)
- Camp (cathelicidin antimicrobial peptide)
- Cav3 (caveolin 3)
- Ccl2 (C-C motif chemokine ligand 2)
- Ccnb1 (cyclin B1)
- Cdk4 (cyclin dependent kinase 4)
- Cldn1 (claudin 1)
- Cps1 (carbamoyl-phosphate synthetase 1)
- Cpt1a (carnitine palmitoyltransferase 1a, liver)
- Creb1 (cAMP responsive element binding protein 1)
- Dgat2 (diacylglycerol O-acyltransferase 2)
- E2f1 (E2F transcription factor 1)
- Edn1 (endothelin 1)
- Ffar2 (free fatty acid receptor 2)
- Ffar3 (free fatty acid receptor 3)
- Foxp1 (forkhead box P1)
- Hes1 (hes family bHLH transcription factor 1)
- Hmgcs2 (3-hydroxy-3-methylglutaryl-Coenzyme A synthase 2)
- Id3 (inhibitor of DNA binding 3)
- Irs1 (insulin receptor substrate 1)
- Jund (jun D proto-oncogene, AP-1 transcription factor subunit)
- Kcnk10 (potassium channel, subfamily K, member 10)
- Kcnk2 (potassium channel, subfamily K, member 2)
- Kcnk4 (potassium channel, subfamily K, member 4)
- Ldlr (low density lipoprotein receptor)
- Lpl (lipoprotein lipase)
- Nfatc4 (nuclear factor of activated T cells, cytoplasmic, calcineurin dependent 4)
- Nr1h4 (nuclear receptor subfamily 1, group H, member 4)
- Oaz1 (ornithine decarboxylase antizyme 1)
- Or51e2 (olfactory receptor family 51 subfamily E member 2)
- Pdk3 (pyruvate dehydrogenase kinase, isoenzyme 3)
- Pdk4 (pyruvate dehydrogenase kinase, isoenzyme 4)
- Pid1 (phosphotyrosine interaction domain containing 1)
- Plcb1 (phospholipase C, beta 1)
- Slc2a2 (solute carrier family 2 (facilitated glucose transporter), member 2)
- Smarcd1 (SWI/SNF related BAF chromatin remodeling complex subunit D1)
- Srebf1 (sterol regulatory element binding transcription factor 1)
- Ucp1 (uncoupling protein 1 (mitochondrial, proton carrier))
- Zc3h12a (zinc finger CCCH type containing 12A)
- Zfp683 (zinc finger protein 683)
